Organism: Mus musculus
Source: miEAA, GO Annotations indirect mature

microRNAs (19):
mmu-miR-134-5p, mmu-miR-27a-5p, mmu-miR-3064-5p, mmu-miR-10a-3p, mmu-miR-15a-5p, mmu-miR-1199-5p, mmu-miR-129-1-3p, mmu-miR-297a-5p, mmu-miR-3087-3p, mmu-miR-3085-3p, mmu-miR-340-5p, mmu-miR-181a-5p, mmu-miR-3089-5p, mmu-miR-9-5p, mmu-miR-7a-5p, mmu-miR-380-3p, mmu-miR-7b-5p, mmu-miR-129-2-3p, mmu-miR-1195

microRNA set: arrestin family protein binding (GO:1990763)
